# cerebellar granular layer development

Organism: Gallus gallus
Source: Gene Ontology annotations
Aspect: biological process
Evidence codes: IEA electronic annotation

The process whose specific outcome is the progression of the cerebellar granule layer over time, from its formation to the mature structure. The granular layer is the innermost layer of the cerebellar cortex. This layer contains densely packed small neurons, mostly granule cells. Some Golgi cells are found at the outer border. Granule neurons send parallel fibers to the upper molecular layer, where they synapse with Purkinje cell dendrites. Mossy fibers from the pontine nuclei in the white matter synapse with granule cell axons, Golgi cell axons and unipolar brush interneuron axons at cerebellar glomeruli in the granule cell layer.

Genes annotated directly (2):
- FAIM2 (Fas apoptotic inhibitory molecule 2): involved in, IEA
- TTBK2 (tau tubulin kinase 2): involved in, IEA

Further genes annotated to more specific terms (6):
- CBLN1 (cerebellin 1 precursor)
- CEND1 (cell cycle exit and neuronal differentiation 1)
- GRID2 (glutamate ionotropic receptor delta type subunit 2)
- KIF14 (kinesin family member 14)
- OPHN1 (oligophrenin 1)
- PROX1 (prospero homeobox 1)

Identifier: GO:0021681
Parent terms: is a animal gross anatomical part developmental process; part of cerebellar cortex development
Child terms with annotated genes: cerebellar granular layer morphogenesis (5); cerebellar granular layer maturation (1)
